# ZNF224 (zinc finger protein 224)

Organism: Homo sapiens
Source: ChEA3 tissue library, ovary
Content: genes co-expressed with the factor in samples of this tissue

Co-expressed genes (300):
CTD-2158P22.1, ZNF177, RP11-760D2.13, PRKG1, TRAV1-1, RP11-395A23.1, ZFRP1, RP11-64C12.3, CTD-2014N11.2, OR4A41P, VN1R76P, RP11-688H10.1, ZSWIM5P1, OR7E89P, RP11-144O23.22, MKNK2P1, RP11-629B11.4, OR5B3, RP11-665E10.5, RP11-91J3.1, CEACAMP9, SPATA31D2P, ZPBP2, TRIM60P18, DPRXP3,
MTCO2P11, TMEM196, OR4E2, GCSHP2, OR7E159P, KRT18P51, MTND5P35, RP11-30P21.2, EFCAB14P1, CLDN18, XPO6P1, TMEM207, RP11-365D9.1, RP11-864G5.1, ANKDD1B, MFSD1P1, SRPK2P1, OR6V1, OR7E116P, MTND1P28, CTD-2381F24.1, MED15P6, FTH1P22, KLHL10, SEPTIN14P19,
PBX2P1, AC004987.9, SKP1P3, RP11-1082I11.2, H2AZP4, GS1-115G20.2, UBE2V1P6, ANKK1, SPANXN1, OR14J1, PMS2P4, PIGUP1, DNAJC8P1, WFDC11, RP11-18M17.1, ARHGAP40, TRAV8-3, ZNF10, P2RY10, FABP2, FAM3A, CDC27P1, RPL23AP25, DPH3P1, ZNF75BP,
AC105342.1, MTND5P6, ZNF841, RPL36AP43, BCAS2P2, LINC00266-2P, RP11-428G5.7, RP11-23F23.3, AC009963.5, PLD4, CLNK, TMEM255A, VPS54, RPL7AP26, HNRNPA1P49, RP11-369K16.1, CD33, RP3-499B10.3, IL17RE, AE000660.4, DDX43P1, GTF2IRD2P1, CSMD2, RP11-503N18.5, SCLY,
EBF2, RP13-401N8.3, OR4A19P, TMX2-CTNND1, SYNPR, KRT8P31, PLEKHG3, ZNF831, RP11-69L16.6, BTBD10P1, RP3-425P12.4, OSTCP8, MYT1, ASCL3, FAR1P1, CFAP91, ZNF891, SLC9A4, GAPDHP71, KCNK4, RP11-449H3.1, RPL10AP1, AC019070.1, CASTOR3P, METTL14,
C3orf86P, RP11-157G21.2, RBMS1P1, ITM2BP1, AC005517.3, RP11-597A11.3, RP11-382B18.3, RP11-486B10.4, AC156455.2, RP1-34L19.1, TAS2R4, SP3P, POLE, GLIPR1L2, TMA16P2, AC090602.2, STOX1, SENP6, HNRNPA3P11, KRT37, RP4-593M8.1, CD300LD, ZNF90P1, FPGT-TNNI3K, CACNG8,
SHANK1, RP11-359I18.1, ANGPT2, AC092646.1, RP3-389A20.2, MTCYBP5, HOXC12, RP1-48J14.1, TPRX1P1, ATP6V0A4, OR4Q2, CCSER1, RPL12P5, HMGB1P35, RP11-96J15.1, ZCWPW1, RP11-822E23.4, VN1R20P, ACTN4P2, CHSY3, OR4K7P, KRT19P2, KRTAP3-1, SLC9A8, SH2D4A,
FAM133DP, CH507-210P18.3, PPP1R11P2, KRT18P67, AC026248.1, PROP1, TAS2R60, MTND5P7, TSEN2P1, WDR11, RP11-288K12.1, OR2A13P, RP11-157J24.1, BRD7P1, PLA2G4C, EXOSC3P2, CRIPTOP7, RP1-292B18.1, RP5-892F13.2, PTPN18, COX6A2, PDXDC2P, LEUTX, ZNF614, YWHAQP5,
FBXO25, CLEC3A, RGS17, N4BP2L2, RIPPLY3, RP11-146E13.5, ZNF605, SOX5P1, LRRC39, RP4-604A21.1, ZNF280A, RP11-613E4.5, ATF7IP2, FXYD7, PTPN5, OSTF1P1, NDUFA9P1, MRPS31, GFI1B, YWHAEP7, CTD-2132N18.3, SGCG, TRAV21, RP11-462H3.2, NAP1L6P,
GPR82, CCDC187, LPAR6, SPARCL1, RP11-597D13.7, ENTPD4, RP11-309P22.1, ZNF763, RP11-101E5.7, DCAF8, MCM9, MED17, PCBD2, GHSR, HS1BP3, PTGES3L, ZNF350, URGCP, ACVRL1, GOLGA6L17P, SNAPC5, MROH1, SIRT4, RUFY3, RTEL1P1,
REL, GIMAP2, EGFEM1P, MTND5P16, GUCA1C, FYRD1, TP53TG3E, VDAC1P12, RP11-566K11.2, TSNAX, ACSF3, RP11-686G8.1, TUT7, RP11-534L6.3, ZNF548, AKAP10, GBGT1, FGL2, KCNN2, SIGLEC22P, OR5A2, RP11-75L1.2, RP11-120K18.3, CLIP2, SCAND2P,
RP11-586D19.1, ENSAP2, AC103564.6, RP11-33I11.3, PTTG2, SSUH2, ZNF354A, SEPTIN7P9, CHD2, RP11-553D4.2, FHIT, AC069513.1, NXPH3, OR1H1P, SMAP2, ARHGEF9, CDK15, LLNLF-176F2.1, ZNF257, SLC7A15P, RP11-339B9.1, CCL23, SMAD9, ZNF254, COL27A1
